# Otitis Media

Organism: Homo sapiens
Source: Enrichr library PhenGenI Association 2021
Set type: genes mapped to variants associated with a trait
Resource: https://www.ncbi.nlm.nih.gov/gap/phegeni

Genes (11):
- CBX3P9 (CBX3 pseudogene 9)
- CDCA7 (cell division cycle associated 7)
- DSE (dermatan sulfate epimerase)
- MAGEA13P (MAGE family member A13, pseudogene)
- NAMA (non-protein coding RNA, associated with MAP kinase pathway and growth arrest)
- NR4A3 (nuclear receptor subfamily 4 group A member 3)
- PRX (periaxin)
- RPL23AP54 (ribosomal protein L23a pseudogene 54)
- RPL5P7 (ribosomal protein L5 pseudogene 7)
- RSL24D1P7 (ribosomal L24 domain containing 1 pseudogene 7)
- ZFYVE9P1 (zinc finger FYVE-type containing 9 pseudogene 1)
